YAP1- and WWTR1 (TAZ)-stimulated gene expression
Homo sapiens, Harmonizome dataset Reactome Pathways 2024

Link: https://reactome.org/PathwayBrowser/#/R-HSA-2032785
Set type: pathway
Association: protein-pathway associations from curated pathways
Measurement: association by literature curation

Genes (15):
- CCN2 (cellular communication network factor 2)
- GATA4 (GATA binding protein 4)
- HIPK1 (homeodomain interacting protein kinase 1)
- HIPK2 (homeodomain interacting protein kinase 2)
- KAT2B (lysine acetyltransferase 2B)
- NKX2-5 (NK2 homeobox 5)
- NPPA (natriuretic peptide A)
- RUNX2 (RUNX family transcription factor 2)
- TBX5 (T-box transcription factor 5)
- TEAD1 (TEA domain transcription factor 1)
- TEAD2 (TEA domain transcription factor 2)
- TEAD3 (TEA domain transcription factor 3)
- TEAD4 (TEA domain transcription factor 4)
- WWTR1 (WW domain containing transcription regulator 1)
- YAP1 (Yes1 associated transcriptional regulator)
